Organism: Homo sapiens
Source: Harmonizome dataset InterPro Predicted Protein Domain Annotations
Set type: protein domain
Association: protein-protein domain associations by sequence similarity to domain signatures
Measurement: association by computational motif search

Genes (15):
- EARS2 (glutamyl-tRNA synthetase 2, mitochondrial)
- EPRS1 (glutamyl-prolyl-tRNA synthetase 1)
- IARS1 (isoleucyl-tRNA synthetase 1)
- IARS2 (isoleucyl-tRNA synthetase 2, mitochondrial)
- LARS1 (leucyl-tRNA synthetase 1)
- LARS2 (leucyl-tRNA synthetase 2, mitochondrial)
- MARS1 (methionyl-tRNA synthetase 1)
- QARS
- RARS1 (arginyl-tRNA synthetase 1)
- RARS2 (arginyl-tRNA synthetase 2, mitochondrial)
- VARS1 (valyl-tRNA synthetase 1)
- VARS2 (valyl-tRNA synthetase 2, mitochondrial)
- WARS1 (tryptophanyl-tRNA synthetase 1)
- WARS2 (tryptophanyl tRNA synthetase 2, mitochondrial)
- YARS2 (tyrosyl-tRNA synthetase 2)

Gene list: Aminoacyl-tRNA synthetase, class I, conserved site
Link: https://www.ebi.ac.uk/interpro/entry/IPR001412
